GO term: intracellular protein-containing complex
Species: Schizosaccharomyces pombe
Database: Gene Ontology annotations
Description: A protein-containing complex located intracellularly.
Identifier: GO:0140535
Parent terms: is a protein-containing complex
Child terms with annotated genes: ubiquitin ligase complex (94); proteasome complex (40); cytosolic tRNA wobble base thiouridylase complex (2); fatty acid synthase complex (2); proteasome core complex (14); cAMP-dependent protein kinase complex (2); CAAX-protein geranylgeranyltransferase complex (2); calcineurin complex (2); protein kinase CK2 complex (3); sulfite reductase complex (NADPH) (2); aminoacyl-tRNA synthetase multienzyme complex (3); proteasome core complex, alpha-subunit complex (7); TRAPP complex (12); CCR4-NOT complex (8); CCR4-NOT core complex (8); RNA polymerase complex (79); glutamyl-tRNA(Gln) amidotransferase complex (3); protein acetyltransferase complex (50); ubiquitin conjugating enzyme complex (5); mannosyltransferase complex (12); nucleotide-activated protein kinase complex (3); guanyl-nucleotide exchange factor complex (13); ribonuclease H2 complex (3); vacuolar transporter chaperone complex (3); elongator holoenzyme complex (6); RNA cap binding complex (7); TOR complex (10); DNA polymerase complex (15); tRNA-specific adenosine-34 deaminase complex (2); nonhomologous end joining complex (3); TACC/TOG complex (2); Cdc42 GTPase complex (6); cytosolic [4Fe-4S] assembly targeting complex (4); protein folding chaperone complex (10); endonuclease complex (27); MUB1-RAD6-UBR2 ubiquitin ligase complex (1)
Aspect: cellular component
Further genes annotated only to more specific terms: 422
Evidence codes: IEA electronic annotation

Genes annotated directly (1):
- rpa2 (DNA-directed RNA polymerase I core subunit Rpa2): part of, IEA
